Gene list: aicardi-goutieres syndrome
Species: Homo sapiens
Database: Harmonizome dataset DISEASES Curated Gene-Disease Association Evidence Scores
Description: An autosomal recessive disease that is a genetically heterogeneous encephalopathy characterized in its most severe form by cerebral atrophy, leukodystrophy, intracranial calcifications, chronic cerebrospinal fluid (CSF) lymphocytosis, increased CSF alpha-interferon, and negative serologic investigations for common prenatal infections. (Human Disease Ontology, DOID_0050629)
Set type: disease
Association: gene-disease associations by integrating evidence from manual literature curation
Measurement: association by literature curation

Genes (7):
TREX1 RNASEH2C RNASEH2A SAMHD1 ADAR RNASEH2B IFIH1
